Organism: Bos taurus
Source: Gene Ontology annotations
Aspect: cellular component
Evidence codes: IBA biological aspect of ancestor; ISS sequence or structural similarity

Genes annotated directly (2):
- ODF1: located in, ISS
- CIMAP1A (ciliary microtubule associated protein 1A): is active in, IBA

GO term: outer dense fiber
A supramolecular fiber found in the flagella of mammalian sperm that surrounds the nine microtubule doublets. These dense fibers are stiff and noncontractile. In human, they consist of about 10 major and at least 15 minor proteins, where all major proteins are ODF1, ODF2 or ODF2-related proteins.
Identifier: GO:0001520
Synonyms: outer dense fibre
Parent terms: is a polymeric cytoskeletal fiber; part of sperm flagellum
